# glial cell

Organism: Homo sapiens
Source: TISSUES (Jensen lab), knowledge channel; confidence from 1 to 5
Aspect: BrendaTissueOBO

As glia they build the delicate network of branched cells and fibers that supports the tissue of the central nervous system.

Genes annotated directly: confidence 4, UniProtKB-RC (33):
AHNAK2, APOBEC3H, ASCC1, ATG16L2, ATP6V0A2, CCRL2, CD164, CHRDL1, CSNK1G3, CXCL11, CXCR3, DNM2, FRMD5, HOOK3, KIAA1549L, MACIR, MAPKAP1, MTDH, NEMF, PGM1, PKM, PRMT1, RIN1, RIN2, SACS,
SNAP47, TGFBR2, TP53, TRIM34, TRIM6, TXNRD1, ZGRF1, ZNF660

Identifier: BTO:0002606
Parent terms: part of glia; part of spinal cord
Child terms with annotated genes: microglia (1); macroglia (26); astroglial cell (26)
